# G23453IV

Organism: Homo sapiens
Source: Harmonizome dataset GlyGen Glycosylated Proteins
Set type: glycan
Association: protein-ligand (chemical) associations curated from protein association studies
Measurement: association by literature curation

Genes (61):
POSTN VWF IGDCC4 MXRA5 IGHG1 HSP90B1 ST3GAL2 CALR CGA CLIP1 CD4 AEBP1 IGHM CREG1 APOB PLXNB2 FN1 C3 CALU TMEM106B CTSD LTF IGHD DCN IGHG3
COL12A1 ECM1 SSR2 PIGR ANPEP F3 LTBP1 RHO IGHA1 ITGAM IGHA2 APOD IFNG HP COL6A1 FLT1 IGHG2 KLK3 F5 ST13P5 THBS1 PON1 GOLGA4 THBS2 NAGLU
IGHG4 LAMP2 SCEL PSAP ALPI CASR TFRC IFNGR1 CGB3 IGHE FGL2

Link: https://glygen.org/glycan/G23453IV
